Organism: Aspergillus nidulans FGSC A4
Source: Gene Ontology annotations
Aspect: cellular component
Evidence codes: IBA biological aspect of ancestor; IEA electronic annotation

Genes annotated directly (1):
- ANIA_00989 (uncharacterized protein): part of, IEA

Genes annotated directly: part of, IBA; IEA (8):
- ANIA_00083 (TATA-binding protein-associated factor taf30)
- ANIA_07559
- ANIA_01494
- ANIA_02769
- ANIA_11056
- ANIA_03907 (histone acetyltransferase)
- ANIA_10317 (TBP-associated factor 8 family protein)
- ANIA_08232 (TATA-binding protein-associated factor TAF6)

Genes annotated directly: part of, IBA (7):
- ANIA_01645 (uncharacterized protein)
- ANIA_00292
- ANIA_06217 (F-box/WD repeat-containing protein)
- ANIA_01353
- ANIA_00794 (chromatin modification protein)
- ANIA_00154 (putative TFIID and and SAGA complex TAF10 subunit)
- ANIA_00816

GO term: transcription factor TFIID complex
A complex composed of TATA binding protein (TBP) and TBP associated factors (TAFs); the total mass is typically about 800 kDa. Most of the TAFs are conserved across species. In TATA-containing promoters for RNA polymerase II (Pol II), TFIID is believed to recognize at least two distinct elements, the TATA element and a downstream promoter element. TFIID is also involved in recognition of TATA-less Pol II promoters. Binding of TFIID to DNA is necessary but not sufficient for transcription initiation from most RNA polymerase II promoters.
Identifier: GO:0005669
Parent terms: is a RNA polymerase II transcription regulator complex; part of RNA polymerase II, holoenzyme
